Apoptosis suppressors, FerrDb: gene and evidence
Organism: Homo sapiens
Each line gives the evidence, then the gene.

GOBP: negative regulation of apoptotic process [URS00005B3525_9606 inhibits Apoptosis; go] -> URS00005B3525_9606
GOBP: negative regulation of apoptotic process [URS00008121A2_9606 inhibits Apoptosis; go] -> FMR1-AS1
GOBP: negative regulation of apoptotic process [URS00004C9052_9606 inhibits Apoptosis; go] -> URS00004C9052_9606
GOBP: negative regulation of apoptotic process [URS00001CC379_9606 inhibits Apoptosis; go] -> URS00001CC379_9606
GOBP: negative regulation of apoptotic process [URS0000554A4F_9606 inhibits Apoptosis; go] -> URS0000554A4F_9606
GOBP: negative regulation of apoptotic process [URS0000028BB8_9606 inhibits Apoptosis; go] -> URS0000028BB8_9606
GOBP: negative regulation of apoptotic process [URS00004AD914_9606 inhibits Apoptosis; go] -> URS00004AD914_9606
GOBP: negative regulation of apoptotic process [URS000040780F_9606 inhibits Apoptosis; go] -> URS000040780F_9606
GOBP: negative regulation of apoptotic process [URS000005A8ED_9606 inhibits Apoptosis; go] -> URS000005A8ED_9606
GOBP: negative regulation of apoptotic process [URS00004449AE_9606 inhibits Apoptosis; go] -> URS00004449AE_9606
GOBP: negative regulation of apoptotic process [URS000075DE64_9606 inhibits Apoptosis; go] -> URS000075DE64_9606
GOBP: negative regulation of apoptotic process [URS000059273E_9606 inhibits Apoptosis; go] -> URS000059273E_9606
GOBP: negative regulation of apoptotic process [URS0000729A58_9606 inhibits Apoptosis; go] -> URS0000729A58_9606
GOBP: negative regulation of apoptotic process [URS000014D9C1_9606 inhibits Apoptosis; go] -> URS000014D9C1_9606
GOBP: negative regulation of apoptotic process [URS00005CACA0_9606 inhibits Apoptosis; go] -> URS00005CACA0_9606
GOBP: negative regulation of apoptotic process [URS00001E0AEA_9606 inhibits Apoptosis; go] -> URS00001E0AEA_9606
GOBP: negative regulation of apoptotic process [URS000018C928_9606 inhibits Apoptosis; go] -> URS000018C928_9606
GOBP: negative regulation of apoptotic process [URS0000D59BC3_9606 inhibits Apoptosis; go] -> URS0000D59BC3_9606
GOBP: negative regulation of apoptotic process [URS000055128B_9606 inhibits Apoptosis; go] -> URS000055128B_9606
GOBP: negative regulation of apoptotic process [PIDD1 inhibits Apoptosis; go] -> PIDD1
GOBP: negative regulation of apoptotic process [TJP1 inhibits Apoptosis; go] -> TJP1
GOBP: negative regulation of apoptotic process [MSX1 inhibits Apoptosis; go] -> MSX1
GOBP: negative regulation of apoptotic process [WT1 inhibits Apoptosis; go] -> WT1
GOBP: negative regulation of apoptotic process [EIF2AK2 inhibits Apoptosis; go] -> EIF2AK2
GOBP: negative regulation of apoptotic process [SMO inhibits Apoptosis; go] -> SMO
